Organism: Homo sapiens
Source: Enrichr library Enrichr Users Contributed Lists 2020
Set type: gene lists contributed by users
Resource: https://maayanlab.cloud/Enrichr

Genes (21):
ACTN4 AHNAK C1R CALD1 CD247 CD5 CDKN1B CFL1 CLTB CXCL9 DCN DNASE1L3 FLI1 GNAI2 GSN LY6E MSN PLA2G2D S100A9 SERPING1 TSPAN7

Set: immune system
